Gene list: cytoplasmic vesicle membrane (GO:0030659)
Species: Caenorhabditis elegans
Database: WormEnrichr library GO Cellular Component GeneRIF
Set type: genes linked to the term through PubMed papers that mention both

Genes (83):
- arf-5 (ADP-ribosylation factor)
- vps-29 (Vacuolar protein sorting-associated protein 29)
- sorf-1 (Suppressor of organelle fusion 1)
- sam-4 (BLOC-1-related complex subunit 5)
- snt-1 (C2 domain-containing protein;Synaptotagmin-1)
- rabx-5 (Rab5 GDP/GTP exchange factor)
- unc-60 (Actin-depolymerizing factor 2)
- cla-1 (Protein clarinet)
- elli-1 (Enlarged germline granules protein 1)
- rab-5 (small monomeric GTPase)
- cam-1 (Tyrosine-protein kinase receptor cam-1)
- nhx-2 (Na(+)/H(+) exchanger protein 2)
- spin-1 (Major facilitator superfamily (MFS) profile domain-containing protein)
- eat-17 (Rab GTPase-activating protein eat-17)
- tom-1 (Lethal giant larvae homologue 2 domain-containing protein;V-SNARE coiled-coil homology domain-containing protein)
- sar-1 (Small COPII coat GTPase SAR1)
- pbo-1 (EF-hand domain-containing protein)
- ced-10 (Ras-related protein ced-10)
- rab-11.1 (Ras-related protein rab-11.1)
- unc-36 (Voltage-dependent calcium channel unc-36)
- tat-1 (Phospholipid-transporting ATPase tat-1)
- amph-1 (Amphiphysin)
- unc-101 (AP-1 complex subunit mu-1-I;MHD domain-containing protein)
- aex-6 (small monomeric GTPase)
- tbc-2 (PH domain-containing protein)
- cnt-1 (ANK_REP_REGION domain-containing protein;Arf-GAP with coiled-coil, ANK repeat and PH domain-containing protein 2;Truncated cnt-1)
- cccp-1 (CARD domain-containing protein)
- tbc-8 (Rab GTPase-activating protein tbc-8)
- rab-3 (Ras-related protein Rab-3)
- nhr-49 (NR LBD domain-containing protein;Nuclear hormone receptor family member nhr-49)
- lgg-2 (Protein lgg;Protein lgg-2)
- unc-18 (Acetylcholine regulator unc-18)
- par-5 (14-3-3 domain-containing protein;14-3-3-like protein 1)
- agef-1 (SEC7 domain-containing protein)
- syd-2 (Liprin-alpha)
- rbf-1 (Rabphilin-1)
- lin-2 (Protein lin-2)
- phb-2 (Mitochondrial prohibitin complex protein 2)
- vps-39 (CNH domain-containing protein;Vacuolar protein sorting-associated protein 39 homolog)
- vps-33.2 (Vacuolar protein sorting-associated protein 33B)
- rab-10 (Ras-related protein Rab-10)
- fcho-1 (FCH domain only protein 2)
- unc-13 (Phorbol ester/diacylglycerol-binding protein unc-13;Protein kinase C)
- plr-1 (putative E3 ubiquitin-protein ligase plr-1)
- dnpp-1 (Aspartyl aminopeptidase)
- fust-1 (RNA-binding protein FUS)
- ral-1 (small monomeric GTPase)
- rab-6.1 (Ras-related protein rab-6.1)
- sid-5 (Systemic RNA interference defective protein 5)
- sorf-2 (Suppressor of organelle fusion 2)
- lrk-1 (Leucine-rich repeat serine/threonine-protein kinase 1)
- unc-108 (Ras-related protein Rab-2)
- vps-33.1 (Vacuolar protein sorting-associated protein 33A)
- unc-41 (Putative stoned B-like protein)
- atg-9 (Autophagy-related protein 9)
- ccz-1 (Vacuolar fusion protein CCZ1 homolog)
- mom-5 (Protein mom-5)
- gop-1 (Protein CLEC16A homolog)
- madd-3 (Protein kinase domain-containing protein;putative dual specificity protein kinase madd-3)
- sma-6 (Serine/threonine-protein kinase receptor sma-6)
- sand-1 (Vacuolar fusion protein MON1 homolog)
- lgg-1 (Protein lgg-1)
- daf-16 (Forkhead box protein O)
- lin-18 (Inactive tyrosine-protein kinase RYK)
- unc-43 (Calcium/calmodulin-dependent protein kinase II association-domain domain-containing protein;Calcium/calmodulin-dependent protein kinase type II)
- ced-7 (ABC transporter ced-7;ABC transporter domain-containing protein)
- apg-1 (AP-1 complex subunit gamma)
- ttm-1 (Zinc transporter ttm-1)
- sma-10 (Leucine-rich repeats and immunoglobulin-like domains protein sma-10)
- sec-22 (Vesicle-trafficking protein SEC22b)
- rei-1 (Guanine nucleotide exchange factor rei-1)
- unc-16 (JNK-interacting protein)
- egl-4 (cGMP-dependent protein kinase;cGMP-dependent protein kinase egl-4)
- ced-1 (Cell death abnormality protein 1)
- ttr-52 (Transthyretin-like protein 52)
- ccm-3 (Programmed cell death protein 10 homolog)
- ist-1 (IRS-type PTB domain-containing protein)
- unc-104 (Kinesin-like protein unc-104)
- sec-10 (Exocyst complex component 5)
- sep-1 (Separin homolog sep-1)
- let-23 (Receptor tyrosine-protein kinase let-23;receptor protein-tyrosine kinase)
- unc-2 (Voltage-dependent calcium channel type A subunit alpha-1)
- vps-34 (Phosphatidylinositol 3-kinase catalytic subunit type 3)
